Organism: Homo sapiens
Source: Harmonizome dataset GO Biological Process Annotations 2023
Set type: biological process
Association: gene-biological process associations from curated gene annotations
Measurement: association by literature curation

Genes (23):
- CACNG2 (calcium voltage-gated channel auxiliary subunit gamma 2)
- CACNG3 (calcium voltage-gated channel auxiliary subunit gamma 3)
- CACNG4 (calcium voltage-gated channel auxiliary subunit gamma 4)
- CACNG5 (calcium voltage-gated channel auxiliary subunit gamma 5)
- CACNG7 (calcium voltage-gated channel auxiliary subunit gamma 7)
- CACNG8 (calcium voltage-gated channel auxiliary subunit gamma 8)
- CCL2 (C-C motif chemokine ligand 2)
- CCR2 (C-C motif chemokine receptor 2)
- DRD1 (dopamine receptor D1)
- GRIN1 (glutamate ionotropic receptor NMDA type subunit 1)
- GRIN2A (glutamate ionotropic receptor NMDA type subunit 2A)
- GRIN2B (glutamate ionotropic receptor NMDA type subunit 2B)
- GRIN2C (glutamate ionotropic receptor NMDA type subunit 2C)
- GRIN2D (glutamate ionotropic receptor NMDA type subunit 2D)
- NLGN1 (neuroligin 1)
- NLGN2 (neuroligin 2)
- NLGN3 (neuroligin 3)
- NPS (neuropeptide S)
- NRXN1 (neurexin 1)
- PTK2B (protein tyrosine kinase 2 beta)
- RELN (reelin)
- SHANK3 (SH3 and multiple ankyrin repeat domains 3)
- TSHZ3 (teashirt zinc finger homeobox 3)

Gene list: positive regulation of synaptic transmission, glutamatergic
Any process that activates, maintains or increases the frequency, rate or extent of glutamatergic synaptic transmission, the process of communication from a neuron to another neuron across a synapse using the neurotransmitter glutamate. (Gene Ontology, GO_0051968)
Link: http://amigo.geneontology.org/amigo/term/GO_0051968
